Organism: Homo sapiens
Source: Orphanet rare diseases and associated genes

Associated genes (1):
- SOX9 (SRY-box transcription factor 9): disease-causing germline mutation(s), PMID:24934569 PMID:19234473

Disease: Isolated Pierre Robin sequence
A rare, congenital head and neck malformation characterized by the association of retrognathia and glossoptosis, with or without cleft palate, and respiratory obstruction.
Identifier: ORPHA:718
Parent terms: is a Syndrome or malformation associated with head and neck malformations; is a Genetic syndrome or malformation associated with head and neck malformations
